KLHL35 (Homo sapiens): relations recorded in curated interaction databases

KLHL35 interacts with ACVR1 (BIND/HPRD) [PMID 15761153]; ALAS1 (IntAct/BioGRID) [PMID 25416956, 32814053]; APPBP2 (IntAct/BioGRID) [PMID 25416956, 32296183]; CALCOCO2 (IntAct/BioGRID) [PMID 32296183]; FAM25A (BioGRID) [PMID 32296183]; FAM25C (IntAct/BioGRID) [PMID 32296183]; FAM25G (BioGRID) [PMID 32296183]; GOLGA6L9 (IntAct/BioGRID) [PMID 32296183]; MX1 (BioGRID) [PMID 25447205]; NCK2 (IntAct/BioGRID) [PMID 32296183]; NUDCD3 (IntAct) [PMID 25036637]; TGFBR1 (BIND/HPRD) [PMID 15761153]; UBTD2 (IntAct/BioGRID) [PMID 32296183].
KLHL35 is in a complex with CUL3 (IntAct) [PMID 14681455, 24959344, 29249570, 35580799]; RBX1 (IntAct) [PMID 14681455, 24959344, 29249570, 35580799].